Golgi vesicle budding
Rattus norvegicus, Gene Ontology annotations

The evagination of the Golgi membrane, resulting in formation of a vesicle.

Identifier: GO:0048194
Synonyms: Golgi-derived vesicle budding
Parent terms: is a vesicle budding from membrane; part of Golgi vesicle transport
Child terms with annotated genes: Golgi transport vesicle coating (4)
Aspect: biological process
Evidence codes: IBA biological aspect of ancestor; IDA direct assay; ISO sequence orthology; ISS sequence or structural similarity

Genes annotated directly (4):
- Golph3 (golgi phosphoprotein 3): involved in, ISS; IBA; ISO
- Golph3l (golgi phosphoprotein 3-like): involved in, IBA
- Myo18a (myosin XVIIIa): involved in, ISO
- Prkci (protein kinase C, iota): involved in, IDA PMID:12871960

Further genes annotated to more specific terms (4):
Arfgap2, Arfgap3, Gbf1, Tmed9
